alpha-glucosidase activity
Caenorhabditis elegans, Gene Ontology annotations

Catalysis of the hydrolysis of terminal, non-reducing alpha-linked alpha-D-glucose residue with release of alpha-D-glucose.

Identifier: GO:0090599
Parent terms: is a glucosidase activity
Child terms with annotated genes: amylo-alpha-1,6-glucosidase activity (1); glucan 1,4-alpha-glucosidase activity (2); alpha-1,4-glucosidase activity (4); Glc3Man9GlcNAc2 oligosaccharide glucosidase activity (2)
Aspect: molecular function
Evidence codes: IBA biological aspect of ancestor; IEA electronic annotation

Genes annotated directly (5):
- aagr-1 (P-type domain-containing protein): enables, IEA
- mogs-1 (Mannosyl-oligosaccharide glucosidase): enables, IEA
- aagr-4 (Glycoside hydrolase family 31 N-terminal domain-containing protein): enables, IBA
- aagr-2 (P-type domain-containing protein): enables, IEA
- aagr-3 (Glucosidase II subunit alpha): enables, IBA

Further genes annotated to more specific terms (3):
agl-1, atgp-1, R03E9.2
